Organism: Rattus norvegicus
Source: Gene Ontology annotations
Aspect: molecular function
Evidence codes: IBA biological aspect of ancestor; IEA electronic annotation; ISO sequence orthology

Genes annotated directly (5):
- Slc26a6 (solute carrier family 26 member 6): enables, IBA; ISO
- Slc26a7 (solute carrier family 26 member 7): enables, IBA; ISO
- Slc26a1 (solute carrier family 26 member 1): enables, IBA; ISO
- Slc26a8 (solute carrier family 26 member 8): enables, IBA; IEA; ISO
- Slc26a2 (solute carrier family 26 member 2): enables, IBA; IEA; ISO

Genes annotated directly: enables, IBA (7):
- Slc26a10 (solute carrier family 26, member 10)
- Slc25a10 (solute carrier family 25 member 10)
- Slc26a11 (solute carrier family 26 member 11)
- Slc26a4 (solute carrier family 26 member 4)
- Slc26a9 (solute carrier family 26 member 9)
- Slc26a5 (solute carrier family 26 member 5)
- Slc26a3 (solute carrier family 26 member 3)

Further genes annotated to more specific terms (4):
- Slc13a1 (solute carrier family 13 member 1)
- Slc13a4 (solute carrier family 13 member 4)
- Abcg2 (ATP binding cassette subfamily G member 2)
- Ucp2 (uncoupling protein 2)

GO term: sulfate transmembrane transporter activity
Enables the transfer of sulfate ions, SO4(2-), from one side of a membrane to the other.
Identifier: GO:0015116
Synonyms: sulphate transporter activity
Parent terms: is a sulfur compound transmembrane transporter activity
Child terms with annotated genes: secondary active sulfate transmembrane transporter activity (11); ABC-type sulfate transporter activity (1)
